Drugs and their targets in the Therapeutic Target Database (DSigDB)
Organism: Homo sapiens

CHEMBL381739: inhibitor of MC4R, MC3R
CHEMBL398665: inhibitor of MC4R, MC3R
CHEMBL425591: inhibitor of MC4R, MC3R
CHEMBL446185: inhibitor of MC4R, MC3R
CHEMBL411391: inhibitor of MC4R, MC3R
CHEMBL427666: inhibitor of MC4R, MC3R, MC1R
CHEMBL412495: inhibitor of MC4R, MC3R, MC1R
Melanotan II: agonist of MC4R; inhibitor of MC4R, MC3R, MC1R
CHEMBL202699: inhibitor of MC4R, MC3R, MC1R
AEKKDEGPYRMEHFRWGSPPKD: inhibitor of MC4R, MC3R, MC1R
CHEMBL412494: inhibitor of MC4R, MC3R, MC1R
CHEMBL253788: inhibitor of MC4R, MC3R, MC1R
CHEMBL204263: inhibitor of MC4R, MC3R, MC1R
CHEMBL407809: inhibitor of MC4R, MC3R, MC1R
CHEMBL267265: inhibitor of MC4R, MC3R, MC1R
DNC005536: inhibitor of MC4R, MC3R, MC1R
CHEMBL204864: inhibitor of MC4R, MC3R, MC1R
CHEMBL266879: inhibitor of MC4R, MC3R, MC1R
CHEMBL264352: inhibitor of MC4R, MC3R, MC1R
CHEMBL263822: inhibitor of MC4R, MC3R, MC1R
Ac-YR[CEHdFRWC]SPPKD-NH2: inhibitor of MC4R, MC3R, MC1R
Ac-YRMEHdFRWGSPPKD-NH2: inhibitor of MC4R, MC3R, MC1R
CHEMBL381357: inhibitor of MC4R, MC3R, MC1R
Ac-Nle-c[Asp-His-D-Phe-Arg-Trp-Lys]-NH2: inhibitor of MC4R, MC3R, MC1R
CHEMBL415661: inhibitor of MC4R, MC3R, MC1R
CHEMBL267900: inhibitor of MC4R, MC3R, MC1R
CHEMBL211699: inhibitor of MC4R, MC3R, MC1R
CHEMBL413573: inhibitor of MC4R, MC3R, MC1R
CHEMBL204310: inhibitor of MC4R, MC3R, MC1R
CHEMBL385556: inhibitor of MC4R, MC3R, MC1R
CHEMBL408257: inhibitor of MC4R, MC3R, MC1R
NDP-SYSMEHFRWGKPVG: inhibitor of MC4R, MC3R, MC1R
DNC008097: inhibitor of MC4R, MC3R, MC1R
GPYRMEHFRWGSPPKD-NH2: inhibitor of MC4R, MC3R, MC1R
CHEMBL435919: inhibitor of MC4R, TACR2, AVPR1A
GNF-PF-2322: inhibitor of MCHR1
CHEMBL365459: inhibitor of MCHR1
CHEMBL362713: inhibitor of MCHR1
CHEMBL184394: inhibitor of MCHR1
CHEMBL183739: inhibitor of MCHR1
